# 16049682-Table3

Organism: Homo sapiens
Source: Harmonizome dataset GeneSigDB Published Gene Signatures
Set type: PubMedID
Association: gene-PubMedID associations by PubMedID of publication reporting gene signature
Measurement: association by data aggregation

Genes (28):
- AATF (apoptosis antagonizing transcription factor)
- AKR1C3 (aldo-keto reductase family 1 member C3)
- API5 (apoptosis inhibitor 5)
- AXL (AXL receptor tyrosine kinase)
- BCL2 (BCL2 apoptosis regulator)
- CCNB1 (cyclin B1)
- CDK1 (cyclin dependent kinase 1)
- CITED2 (Cbp/p300 interacting transactivator with ED-rich tail 2)
- CSE1L (chromosome segregation 1 like)
- CYCS (cytochrome c, somatic)
- E2F3 (E2F transcription factor 3)
- EGFR (epidermal growth factor receptor)
- FANCG (FA complementation group G)
- FEN1 (flap structure-specific endonuclease 1)
- FSCN1 (fascin actin-bundling protein 1)
- GAS6 (growth arrest specific 6)
- GPNMB (glycoprotein nmb)
- IGFBP4 (insulin like growth factor binding protein 4)
- MAD2L1 (mitotic arrest deficient 2 like 1)
- MATK (megakaryocyte-associated tyrosine kinase)
- MYC (MYC proto-oncogene, bHLH transcription factor)
- PDGFA (platelet derived growth factor subunit A)
- PLAAT4 (phospholipase A and acyltransferase 4)
- SERPINF1 (serpin family F member 1)
- SFRP1 (secreted frizzled related protein 1)
- TF (transferrin)
- TGFBI (transforming growth factor beta induced)
- TP53 (tumor protein p53)

Study: PMID:16049682
Link: http://genesigdb.org/genesigdb/signaturedetail.jsp?signatureId=16049682-Table3
